# ATF7 (activating transcription factor 7)

Organism: Homo sapiens
Source: ChEA3, GTEx co-expression library
Content: the 300 genes whose expression follows the factor's most closely across GTEx samples

Co-expressed genes (300):
ARNT, TULP3, MED13L, FOXJ2, TMEM109, PIAS3, EVC2, YAP1, SNX33, JAG1, RNF217, TMEM43, CRTC3, KMT2E, NOTCH3, VGLL4, CAVIN1, ATL3, SMAD5, ADAMTS9-AS2, DENND4C, ATXN3, TCF7L1, PLXDC2, LSM4,
ZNF343, EIPR1, FOXN3, SETBP1, AEBP2, MARVELD1, PHC3, CALCOCO1, NACC1, RBMS3, PLEKHB2, BICRAL, TXNL4A, CRTAP, DENND6A, EBF1, LATS1, SEPTIN10, PIK3CA, KLF8, FTX, MAML2, SNX9, TUSC2, CWF19L2,
ESYT2, MLST8, TIMP2, SEC24B, SPEN, MAML1, MRPL28, SH3D19, PTPN21, HPRT1, OSBPL5, PDGFRB, RHBDF1, NAB1, PAWR, PARD3B, HSPG2, UNC45A, FER, MORC3, STK3, NF2, CMC2, CREBBP, SHPRH,
AGPAT3, STAG1, SPATA2, UROS, SUN1, PFDN6, TRUB2, DZIP1L, EPC2, ROCK1, DIAPH2, CDK5, EMSY, PBRM1, PYCR3, PHIP, IRF2BP2, SSBP2, SLIT3, ITGB5, SLC12A4, CTDSPL, ARHGAP1, LHFPL6, KANSL1L,
RSU1, PRDX5, NIPBL, CCDC102A, FBXL3, KCTD9, LRCH1, RFK, LAGE3, PLS3, EPC1, SESTD1, DNAJC30, CASP12, ZFP36L1, ECM2, AAGAB, SOS1, DNAJC5, ARID1B, VPS13B, POGLUT3, NAA38, COL8A2, WWTR1,
KIAA1328, PTPRN2, CCDC106, KLF6, SENP7, NFIB, PCDHB13, FBXO42, FARSA, MYO1C, ATP5IF1, RELA, STK32C, YWHAE, NR2F2-AS1, JAK2, ANTKMT, CALHM2, PCDHB9, WTIP, ATP6V1D, LANCL2, RYK, RRAS, SNU13,
LDLRAD2, MIEN1, CCM2, OCIAD1, FOXRED1, GHITM, MOB2, ISLR, MPI, EHD2, SERPING1, NETO2, WSB2, PPT2, UHRF2, SFXN1, KCTD10, CYBRD1, SMAD4, C1QTNF7, BEX2, MRPL57, SELENOH, ZBTB8A, TLN1,
ACTA2-AS1, NUDT14, EID2, MAP7D3, LRIG3, INPP5B, PITPNM1, NPHP3, ABHD10, SP3, GNG12, PCDHB12, RHBDD2, PHF2, PRXL2B, PHF3, SETMAR, PKD2, BEX1, PNKD, TBX18, CNOT2, CINP, NR2F2, MBNL1,
APOO, ABAT, CTDSP2, COL14A1, ARPC5L, LARS2, MAP3K6, ARV1, SELENOT, AP1S1, PCDHB7, NRCAM, CTTNBP2NL, TNRC18, SOD3, DNPH1, LPP, MEGF6, INO80D, KCNAB2, ITPKA, NCEH1, PTRHD1, GARRE1, FGFR1,
FAM169A, PLSCR4, FDX2, ACTN4, ZNF136, RBPMS, ADIRF, MEOX2, NLK, MANEAL, PTGES2, ATP13A2, ARHGAP10, CCDC3, KANK2, REM1, PDE5A, TMA7, NUDT16L1, CSPG4, TNS1, DDAH2, EFS, DLGAP2, SNTG1,
KLF9, MIDEAS, ZNF280D, SNRNP25, ABHD8, SYT5, PODN, PTPN12, MCAM, SNTB2, AOC3, ZNF345, SIRT3, ATP5MJ, EVA1C, PCDHB11, TBC1D2B, DESI1, ISCA2, SOX13, BAIAP2-DT, SMIM10L2A, SNHG33, NRSN1, UBE2Q2P1,
HGSNAT, CLIC4, IQGAP1, CDIP1, ATP10D, JAKMIP1, RAB39B, LIMK1, PTGIS, RELL2, LZTS2, NR4A2, ASTN1, NBEAL1, RNF157, CNTLN, HAR1B, LAMA5, ZNF34, SMARCE1, BMPR1A, ANTXR1, LATS2, DYNLL2, GNRH1
